# ribosomal small subunit biogenesis

Organism: Danio rerio
Source: Gene Ontology annotations
Aspect: biological process
Evidence codes: IBA biological aspect of ancestor; IEA electronic annotation; ISS sequence or structural similarity

A cellular process that results in the biosynthesis of constituent macromolecules, assembly, and arrangement of constituent parts of a small ribosomal subunit; includes transport to the sites of protein synthesis.

Genes annotated directly (1):
- ltv1 (LTV1 ribosome biogenesis factor): involved in, IEA; IBA

Genes annotated directly: involved in, IBA (7):
imp3, nol6, nom1, npm1a, npm1b, rps7, wdr36

Genes annotated directly: involved in, ISS (10):
heatr1 ngdn pno1 rps15a rps28 rps3a rps4x rps8a utp15 wdr75

Genes annotated directly: involved in, IEA (4):
ak6, bms1, mettl17, nob1

Further genes annotated to more specific terms (20):
aatf, dcaf13, ddx52, eral1, fbxw11a, kri1, lsm6, noc4l, nol10, nol11, pdcd11, riok2, rps21, rpsa, rrp36, rrp9, tsr1, tsr2, utp23, utp25

Identifier: GO:0042274
Synonyms: ribosomal small subunit biogenesis and assembly
Parent terms: is a ribonucleoprotein complex biogenesis; part of ribosome biogenesis
Child terms with annotated genes: ribosomal small subunit assembly (3); maturation of SSU-rRNA (23)
